Transcription factor: tin (tinman)
Organism: Drosophila melanogaster
Source: TFLink, small-scale evidence

Targets (13):
- Sur (Sulfonylurea receptor): electrophoretic mobility shift assay [REDfly]; PMID 20965965, 16882722, 17433632
- betaTub60D (beta-Tubulin at 60D): DNase I footprinting,electrophoretic mobility shift assay,inferred by curator [ORegAnno,REDfly]; PMID 20965965, 10588882, 26578589, 10628847
- mid (midline): electrophoretic mobility shift assay [REDfly]; PMID 20965965, 21108319; electrophoretic mobility shift assay [REDfly]; PMID 20965965, 21108319
- kn (knot): experimental interaction detection [REDfly]; PMID 20965965, 20056681
- pnr (pannier): DNase I footprinting,electrophoretic mobility shift assay [REDfly]; PMID 11336505, 20965965
- svp (seven up): electrophoretic mobility shift assay [REDfly]; PMID 17098220, 20965965
- Tl (Toll): experimental interaction detection [REDfly]; PMID 20965965, 15870289
- Hand (hand): electrophoretic mobility shift assay [REDfly]; PMID 15975941, 20965965
- Dll (Distal-less): electrophoretic mobility shift assay [REDfly]; PMID 20965965, 15470419
- Him (Holes in muscle): electrophoretic mobility shift assay [REDfly]; PMID 20965965, 25704510
- tin (tinman): DNase I footprinting,inferred by curator [ORegAnno,REDfly]; PMID 9694800, 20965965, 26578589, 9362473
- Mef2 (Myocyte enhancer factor 2): DNase I footprinting,electrophoretic mobility shift assay,inferred by curator [ORegAnno,REDfly]; PMID 20965965, 26225919, 26578589, 9034334
- eve (even skipped): DNase I footprinting,electrophoretic mobility shift assay,inferred by curator [ORegAnno,REDfly]; PMID 12482712, 20965965, 11783990, 26578589
